microRNA set: gamma-aminobutyric acid secretion (GO:0014051)
Species: Mus musculus
Database: miEAA, GO Annotations indirect mature

microRNAs (23):
- mmu-miR-712-5p
- mmu-miR-1199-5p
- mmu-miR-190a-5p
- mmu-miR-26a-5p
- mmu-miR-7b-5p
- mmu-miR-216b-5p
- mmu-let-7b-5p
- mmu-miR-1195
- mmu-miR-466d-5p
- mmu-miR-24-3p
- mmu-miR-466i-5p
- mmu-miR-5135
- mmu-miR-1896
- mmu-miR-3089-5p
- mmu-miR-466l-5p
- mmu-miR-466k
- mmu-miR-466a-5p
- mmu-miR-205-5p
- mmu-miR-466e-5p
- mmu-miR-1187
- mmu-miR-541-5p
- mmu-miR-466p-5p
- mmu-miR-181a-5p
